Organism: Canis lupus familiaris
Source: Gene Ontology annotations
Aspect: cellular component
Evidence codes: IEA electronic annotation

Genes annotated directly (1):
- CRY2 (cryptochrome circadian regulator 2): part of, IEA

GO term: Cry-Per complex
Nuclear transcriptional repressor complex that is capable of negatively regulating CLOCK-BMAL-dependent transactivation of genes in a delayed negative feedback manner which generates circadian rhythms.
Identifier: GO:1990512
Parent terms: is a transcription repressor complex; is a nuclear protein-containing complex
